Kinase: CLK3 (CDC like kinase 3)
Species: Homo sapiens
Database: KEA3, BioGRID 2021 library
Content: binding partners from BioGRID

Interacting proteins (116):
- AHCYL2 (adenosylhomocysteinase like 2)
- APEX1 (apurinic/apyrimidinic endodeoxyribonuclease 1)
- APP (amyloid beta precursor protein)
- BCLAF1 (BCL2 associated transcription factor 1)
- CDC37 (cell division cycle 37, HSP90 cochaperone)
- CHERP (calcium homeostasis endoplasmic reticulum protein)
- CLASRP (CLK4 associating serine/arginine rich protein)
- CLK2 (CDC like kinase 2)
- CLK3 (CDC like kinase 3)
- DDIT4L (DNA damage inducible transcript 4 like)
- EED (embryonic ectoderm development)
- EGFR (epidermal growth factor receptor)
- ELAVL2 (ELAV like RNA binding protein 2)
- ESR1 (estrogen receptor 1)
- ESR2 (estrogen receptor 2)
- FKBP5 (FKBP prolyl isomerase 5)
- GEMIN2 (gem nuclear organelle associated protein 2)
- GHSR (growth hormone secretagogue receptor)
- GPATCH8 (G-patch domain containing 8)
- GSPT2 (G1 to S phase transition 2)
- HNRNPC (heterogeneous nuclear ribonucleoprotein C)
- HOXB6 (homeobox B6)
- HOXB7 (homeobox B7)
- HOXC4 (homeobox C4)
- HSP90AA1 (heat shock protein 90 alpha family class A member 1)
- HSP90AB1 (heat shock protein 90 alpha family class B member 1)
- HSP90AB3P (heat shock protein 90 alpha family class B member 3, pseudogene)
- INCA1 (inhibitor of CDK, cyclin A1 interacting protein 1)
- JMJD6 (jumonji domain containing 6, arginine demethylase and lysine hydroxylase)
- KPNA1 (karyopherin subunit alpha 1)
- KPNA2 (karyopherin subunit alpha 2)
- KPNB1 (karyopherin subunit beta 1)
- KRTAP10-3 (keratin associated protein 10-3)
- LARP1 (La ribonucleoprotein 1, translational regulator)
- LBR (lamin B receptor)
- LNX1 (ligand of numb-protein X 1)
- LRRC1 (leucine rich repeat containing 1)
- LUC7L (LUC7 like)
- LUC7L2 (LUC7 like 2, pre-mRNA splicing factor)
- MAGT1 (magnesium transporter 1)
- MEPCE (methylphosphate capping enzyme)
- MOV10 (Mov10 RNA helicase)
- NEDD4 (NEDD4 E3 ubiquitin protein ligase)
- NKAPD1 (NKAP domain containing 1)
- NKAPL (NFKB activating protein like)
- NRDC (nardilysin convertase)
- NXF1 (nuclear RNA export factor 1)
- OAS2 (2'-5'-oligoadenylate synthetase 2)
- PABPC1 (poly(A) binding protein cytoplasmic 1)
- PABPC4 (poly(A) binding protein cytoplasmic 4)
- PLEKHA4 (pleckstrin homology domain containing A4)
- PNN (pinin, desmosome associated protein)
- PPHLN1 (periphilin 1)
- PPIG (peptidylprolyl isomerase G)
- PRMT1 (protein arginine methyltransferase 1)
- PRMT5 (protein arginine methyltransferase 5)
- PRPF38B (pre-mRNA processing factor 38B)
- PSME3 (proteasome activator subunit 3)
- PSME3IP1 (proteasome activator subunit 3 interacting protein 1)
- RAD18 (RAD18 E3 ubiquitin protein ligase)
- RBBP6 (RB binding protein 6, ubiquitin ligase)
- RBMX (RNA binding motif protein X-linked)
- RBMY1A1 (RNA binding motif protein Y-linked family 1 member A1)
- RBMY1F (RNA binding motif protein Y-linked family 1 member F)
- RC3H2 (ring finger and CCCH-type domains 2)
- RNF8 (ring finger protein 8)
- RNPS1 (RNA binding protein with serine rich domain 1)
- RSRP1 (arginine and serine rich protein 1)
- SAFB2 (scaffold attachment factor B2)
- SAG (S-antigen visual arrestin)
- SCRIB (scribble planar cell polarity protein)
- SDCBP (syndecan binding protein)
- SH2B2 (SH2B adaptor protein 2)
- SIRT1 (sirtuin 1)
- SLAMF7 (SLAM family member 7)
- SNIP1 (Smad nuclear interacting protein 1)
- SNRNP35 (small nuclear ribonucleoprotein U11/U12 subunit 35)
- SNRNP70 (small nuclear ribonucleoprotein U1 subunit 70)
- SRPK2 (SRSF protein kinase 2)
- SRRM2 (serine/arginine repetitive matrix 2)
- SRSF1 (serine and arginine rich splicing factor 1)
- SRSF10 (serine and arginine rich splicing factor 10)
- SRSF12 (serine and arginine rich splicing factor 12)
- SRSF3 (serine and arginine rich splicing factor 3)
- SRSF7 (serine and arginine rich splicing factor 7)
- SRSF8 (serine and arginine rich splicing factor 8)
- SUV39H1 (SUV39H1 histone lysine methyltransferase)
- TERF1 (telomeric repeat binding factor 1)
- TERF2 (telomeric repeat binding factor 2)
- THRAP3 (thyroid hormone receptor associated protein 3)
- TINF2 (TERF1 interacting nuclear factor 2)
- TNIP2 (TNFAIP3 interacting protein 2)
- TNPO3 (transportin 3)
- TOPORS (TOP1 binding arginine/serine rich protein, E3 ubiquitin ligase)
- TP53 (tumor protein p53)
- TRA2A (transformer 2 alpha homolog)
- TRA2B (transformer 2 beta homolog)
- TRIM25 (tripartite motif containing 25)
- U2AF2 (U2 small nuclear RNA auxiliary factor 2)
- UBE2O (ubiquitin conjugating enzyme E2 O)
- USP11 (ubiquitin specific peptidase 11)
- USP7 (ubiquitin specific peptidase 7)
- USP9X (ubiquitin specific peptidase 9 X-linked)
- USP9Y (ubiquitin specific peptidase 9 Y-linked)
- VIRMA (vir like m6A methyltransferase associated)
- YTHDC1 (YTH N6-methyladenosine RNA binding protein C1)
- YWHAG (tyrosine 3-monooxygenase/tryptophan 5-monooxygenase activation protein gamma)
- YWHAH (tyrosine 3-monooxygenase/tryptophan 5-monooxygenase activation protein eta)
- YWHAZ (tyrosine 3-monooxygenase/tryptophan 5-monooxygenase activation protein zeta)
- ZC3H13 (zinc finger CCCH-type containing 13)
- ZC3H18 (zinc finger CCCH-type containing 18)
- ZNF263 (zinc finger protein 263)
- ZNF473 (zinc finger protein 473)
- ZNF638 (zinc finger protein 638)
- ZNF777 (zinc finger protein 777)
- ZNF835 (zinc finger protein 835)
